Structure: adult antennal lobe projection neuron VM5d adPN
Species: Drosophila melanogaster
Database: Alliance of Genome Resources curated wild-type expression
Description: Adult uniglomerular antennal lobe projection neuron from the ad neuroblast (ALad1) lineage with dendrites that mainly innervate antennal lobe glomerulus VM5d. This is the 14th cell type to be generated post-embryonically by neuroblast ALad1 (Yu et al., 2010). There are around four of these per hemisphere, they fasciculate with the medial antennal lobe tract and they are cholinergic (Bates et al., 2020).
Identifier: FBbt:00100385
Synonyms: VM5d adPN; VM5d_adPN
Parent terms: is a adult antennal lobe projection neuron VM5; is a adult olfactory projection neuron; is a antennal lobe projection neuron to mushroom body; is a adult antennal lobe projection neuron to lateral horn; is a adult cholinergic neuron; is a adult uniglomerular antennal lobe projection neuron adPN

Genes expressed here (1):
- acj6 (abnormal chemosensory jump 6): (adult stage, in situ reporter) PMID:20808769
